Set: GOBP_CELLULAR_RESPONSE_TO_ELECTRICAL_STIMULUS
Species: Mus musculus
Database: MSigDB 2026.2.Mm, GO biological process
Description: cellular response to electrical stimulus
Exact source: GO:0071257

Members (13):
- Actb (actin, beta)
- Adss2 (adenylosuccinate synthase 2)
- Calr (calreticulin)
- Gnat1 (G protein subunit alpha transducin 1)
- Grm1 (glutamate receptor, metabotropic 1)
- Myo6 (myosin VI)
- Neurod2 (neurogenic differentiation 2)
- Nsmf (NMDA receptor synaptonuclear signaling and neuronal migration factor)
- Palm (paralemmin)
- Pten (phosphatase and tensin homolog)
- Rest (RE1-silencing transcription factor)
- Rpe65 (retinal pigment epithelium 65)
- Slc9a1 (solute carrier family 9 (sodium/hydrogen exchanger), member 1)
